Organism: Canis lupus familiaris
Source: Gene Ontology annotations
Aspect: molecular function
Evidence codes: IBA biological aspect of ancestor; IEA electronic annotation; ISS sequence or structural similarity

Genes annotated directly (6):
- SEC11A (SEC11 homolog A, signal peptidase complex subunit): enables, IEA; ISS
- UBAC2 (UBA domain containing 2): enables, IBA; IEA
- PROC (protein C, inactivator of coagulation factors Va and VIIIa): enables, IEA; ISS; IBA
- PRSS2 (serine protease 2): enables, IEA; ISS; IBA
- CELA1 (chymotrypsin like elastase 1): enables, IEA; IBA; ISS
- SEC11C (SEC11 homolog C, signal peptidase complex subunit): enables, IEA; ISS

Genes annotated directly: enables, IEA; IBA (71):
- PRSS54 (serine protease 54)
- TMPRSS2 (transmembrane serine protease 2)
- CLPP (caseinolytic mitochondrial matrix peptidase proteolytic subunit)
- PRSS51 (serine protease 51)
- RHBDD3 (rhomboid domain containing 3)
- RHBDL3 (rhomboid like 3)
- PRSS58 (serine protease 58)
- KLK8 (kallikrein related peptidase 8)
- MASP2 (MBL associated serine protease 2)
- RHBDD1 (rhomboid domain containing 1)
- C1S (complement C1s)
- GZMA (granzyme A)
- F12 (coagulation factor XII)
- RHBDL2 (rhomboid like 2)
- F2 (coagulation factor II, thrombin)
- LOC448801 (mastin)
- F9 (coagulation factor IX)
- LOC479874
- ACR (acrosin)
- PCSK1 (proprotein convertase subtilisin/kexin type 1)
- PCSK5 (proprotein convertase subtilisin/kexin type 5)
- APEH (acylaminoacyl-peptide hydrolase)
- HTRA3 (HtrA serine peptidase 3)
- A0A8I3MXZ2
- LOC609323
- A0A8I3P5C4
- TMPRSS12 (transmembrane serine protease 12)
- KLK11 (kallikrein related peptidase 11)
- HTRA4 (HtrA serine peptidase 4)
- GZMK (granzyme K)
- KLK14 (kallikrein related peptidase 14)
- ST14 (ST14 transmembrane serine protease matriptase)
- PRSS36 (serine protease 36)
- KLK10 (kallikrein related peptidase 10)
- LOC475521 (cationic trypsin-like)
- HGFAC (HGF activator)
- A0A8I3PP67
- LOC479649 (chymostrypsinogen B1-like)
- PRSS56 (serine protease 56)
- HABP2 (hyaluronan binding protein 2)
- CMA1 (chymase 1)
- FURIN (furin, paired basic amino acid cleaving enzyme)
- HTRA1 (HtrA serine peptidase 1)
- PARL (presenilin associated rhomboid like)
- PCSK4 (proprotein convertase subtilisin/kexin type 4)
- GZMB (granzyme B)
- OVCH2 (ovochymase 2)
- LOC478220
- PLAT (plasminogen activator, tissue type)
- F10 (coagulation factor X)
- PRSS38 (serine protease 38)
- RHBDL1 (rhomboid like 1)
- KLK4 (kallikrein related peptidase 4)
- A0A8I3N876
- KLK5 (kallikrein related peptidase 5)
- PRSS53 (serine protease 53)
- PRSS12 (serine protease 12)
- LOC119881487
- KLK2 (kallikrein-related peptidase 2)
- PCSK6 (proprotein convertase subtilisin/kexin type 6)
- PRSS59 (serine protease 59)
- CTRB2 (chymotrypsinogen B2)
- LOC478196
- PRSS57 (serine protease 57)
- KLK1 (kallikrein 1)
- CTSG (cathepsin G)
- KLK15A (kallikrein related peptidase 15A)
- PRSS61 (serine protease 61)
- LOC100688918 (putative inactive serine protease 58)
- A0A8I3NV42
- C1RL (complement C1r subcomponent like)

Genes annotated directly: enables, IEA (79):
- PRSS33 (serine protease 33)
- DHODH (dihydroorotate dehydrogenase (quinone))
- PLAU (plasminogen activator, urokinase)
- PRSS55 (serine protease 55)
- PRSS48 (serine protease 48)
- CD163 (CD163 molecule)
- FAP (fibroblast activation protein alpha)
- LTF (lactotransferrin)
- CORIN (corin, serine peptidase)
- TMPRSS11D (transmembrane serine protease 11D)
- PRSS27 (serine protease 27)
- F7 (coagulation factor VII)
- PCSK7 (proprotein convertase subtilisin/kexin type 7)
- LOC119881700
- TMPRSS6 (transmembrane serine protease 6)
- TPP2 (tripeptidyl peptidase 2)
- TPP1 (tripeptidyl peptidase 1)
- TMPRSS11A (transmembrane serine protease 11A)
- TMPRSS5 (transmembrane serine protease 5)
- RHBDD2 (rhomboid domain containing 2)
- PRSS35 (serine protease 35)
- PRSS8 (serine protease 8)
- KLK13 (kallikrein related peptidase 13)
- MASP1 (MBL associated serine protease 1)
- LONP1 (lon peptidase 1, mitochondrial)
- PRSS22 (serine protease 22)
- PLG (plasminogen)
- ELANE (elastase, neutrophil expressed)
- KLK9 (kallikrein related peptidase 9)
- CFI (complement factor I)
- TMPRSS4 (transmembrane serine protease 4)
- MMP8 (matrix metallopeptidase 8)
- PREP
- C1R (complement C1r)
- TMPRSS15 (transmembrane serine protease 15)
- TMPRSS3 (transmembrane serine protease 3)
- HTRA2 (HtrA serine peptidase 2)
- EML3 (EMAP like 3)
- HPN (hepsin)
- DPP4 (dipeptidyl peptidase 4)
- CFD (complement factor D)
- MSR1 (macrophage scavenger receptor 1)
- LONP2 (lon peptidase 2, peroxisomal)
- F11 (coagulation factor XI)
- CFB (complement factor B)
- LOC100049001 (tryptase)
- LOC102151714
- SCARA5 (scavenger receptor class A member 5)
- A0A8I3P9Y0
- MFRP (membrane frizzled-related protein)
- CTSH (cathepsin H)
- CTRL (chymotrypsin like)
- PRSS32 (serine protease 32)
- PREPL
- IMMP1L (inner mitochondrial membrane peptidase subunit 1)
- C2 (complement C2)
- PAMR1 (peptidase domain containing associated with muscle regeneration 1)
- RHBDF1 (rhomboid 5 homolog 1)
- A0A8I3RRI7
- LOC482172
- TYSND1 (trypsin like peroxisomal matrix peptidase 1)
- KLK7 (kallikrein related peptidase 7)
- LOC476356 (putative serine protease 47)
- PRSS23 (serine protease 23)
- TMPRSS11F (transmembrane serine protease 11F)
- CD5L (CD5 molecule like)
- PRSS50 (serine protease 50)
- PCSK2 (proprotein convertase subtilisin/kexin type 2)
- KLK12 (kallikrein related peptidase 12)
- A0A8I3MN19
- KLKB1 (kallikrein B1)
- TMPRSS13 (transmembrane serine protease 13)
- TMPRSS7 (transmembrane serine protease 7)
- TMPRSS9 (transmembrane serine protease 9)
- IMMP2L (inner mitochondrial membrane peptidase subunit 2)
- LOC100684662
- MBTPS1 (membrane bound transcription factor peptidase, site 1)
- LOC482175
- TMPRSS11G (transmembrane serine protease 11G)

Genes annotated directly: enables, IBA (4):
- CSMD2 (CUB and Sushi multiple domains 2)
- HP (haptoglobin)
- PRRG3 (proline rich and Gla domain 3)
- PRRG4 (proline rich and Gla domain 4)

Shown not to apply (2):
- PRSS37 (serine protease 37): enables, IBA
- RHBDF2 (rhomboid 5 homolog 2): enables, IBA

GO term: serine-type endopeptidase activity
Catalysis of the hydrolysis of internal, alpha-peptide bonds in a polypeptide chain by a catalytic mechanism that involves a catalytic triad consisting of a serine nucleophile that is activated by a proton relay involving an acidic residue (e.g. aspartate or glutamate) and a basic residue (usually histidine).
Identifier: GO:0004252
Parent terms: is a endopeptidase activity; is a serine-type peptidase activity
